Organism: Homo sapiens
Source: miEAA, miRWalk GO mature

microRNAs (80):
hsa-let-7a-5p, hsa-let-7b-5p, hsa-let-7c-5p, hsa-let-7d-5p, hsa-let-7e-5p, hsa-let-7f-5p, hsa-let-7g, hsa-let-7g-5p, hsa-miR-1-3p, hsa-miR-100-5p, hsa-miR-101-3p, hsa-miR-103a-3p, hsa-miR-106b-5p, hsa-miR-107, hsa-miR-10a-5p, hsa-miR-1229-3p, hsa-miR-124-3p, hsa-miR-125a-3p, hsa-miR-125b-5p, hsa-miR-1260b, hsa-miR-128-3p, hsa-miR-129-2-3p, hsa-miR-1296-5p, hsa-miR-1301-3p, hsa-miR-130b-5p,
hsa-miR-141-3p, hsa-miR-142-3p, hsa-miR-149-5p, hsa-miR-155-5p, hsa-miR-15b-5p, hsa-miR-16-5p, hsa-miR-17-5p, hsa-miR-183-5p, hsa-miR-186-5p, hsa-miR-18a-3p, hsa-miR-18a-5p, hsa-miR-192-5p, hsa-miR-193a-3p, hsa-miR-193b-3p, hsa-miR-196a-5p, hsa-miR-197-3p, hsa-miR-21-5p, hsa-miR-215-5p, hsa-miR-221-3p, hsa-miR-24-3p, hsa-miR-26a-5p, hsa-miR-26b-5p, hsa-miR-27a-3p, hsa-miR-30a-5p, hsa-miR-30b-3p,
hsa-miR-30b-5p, hsa-miR-30c-5p, hsa-miR-320a-3p, hsa-miR-324-5p, hsa-miR-328-3p, hsa-miR-331-3p, hsa-miR-335-5p, hsa-miR-342-3p, hsa-miR-342-5p, hsa-miR-34a-5p, hsa-miR-374a-5p, hsa-miR-375-3p, hsa-miR-378a-3p, hsa-miR-3909, hsa-miR-423-5p, hsa-miR-484, hsa-miR-503-5p, hsa-miR-505-3p, hsa-miR-615-3p, hsa-miR-625-5p, hsa-miR-652-3p, hsa-miR-744-5p, hsa-miR-877-3p, hsa-miR-877-5p, hsa-miR-9-5p,
hsa-miR-92a-3p, hsa-miR-93-3p, hsa-miR-93-5p, hsa-miR-98-5p, hsa-miR-99b-5p

microRNA set: GO0003730 mrna 3 utr binding
